Organism: Homo sapiens
Source: Human Phenotype Ontology gene annotations

Genes with this phenotype in their diseases (309):
- AARS2: combined oxidative phosphorylation defect type 8 (OMIM:614096, 2/2)
- ABAT: Gamma-aminobutyric acid transaminase deficiency (ORPHA:2066, very frequent)
- ABCA5: Gingival fibromatosis-hypertrichosis syndrome (ORPHA:2026, frequent)
- ACOX1: Peroxisomal acyl-CoA oxidase deficiency (ORPHA:2971, very frequent)
- ADRA2B: Familial adult myoclonic epilepsy (ORPHA:86814, very frequent)
- AFG2A: microcephaly-intellectual disability-sensorineural hearing loss-epilepsy-abnormal muscle tone syndrome (OMIM:616577); Microcephaly-intellectual disability-sensorineural hearing loss-epilepsy-abnormal muscle tone syndrome (ORPHA:457351, very frequent)
- AFG3L2: Early-onset spastic ataxia-myoclonic epilepsy-neuropathy syndrome (ORPHA:313772, frequent)
- AHDC1: AHDC1-related intellectual disability-obstructive sleep apnea-mild dysmorphism syndrome (ORPHA:412069, occasional); AHDC1-related intellectual disability - obstructive sleep apnea - mild dysmorphism syndrome (OMIM:615829, 1/1)
- AHSG: Alopecia-intellectual disability syndrome (ORPHA:2850, frequent)
- AIMP1 (aminoacyl tRNA synthetase complex interacting multifunctional protein 1): leukodystrophy, hypomyelinating, 3 (OMIM:260600)
- ALDH5A1: succinic semialdehyde dehydrogenase deficiency (OMIM:271980)
- ANKRD11: KBG syndrome (ORPHA:2332, occasional)
- ANKRD17: Chopra-Amiel-Gordon syndrome (OMIM:619504, 10/23)
- ANTXR1: GAPO syndrome (OMIM:230740, very rare)
- AP1S2: X-linked intellectual disability-hypotonia-facial dysmorphism-aggressive behavior syndrome (ORPHA:85329, frequent)
- AP3D1: Hermansky-Pudlak syndrome 10 (OMIM:617050, 1/1)
- APOL2 (apolipoprotein L2): schizophrenia (OMIM:181500)
- ARG1: Argininemia (ORPHA:90, frequent)
- ARHGAP31: Adams-Oliver syndrome (ORPHA:974, occasional)
- ARX: Early infantile developmental and epileptic encephalopathy (ORPHA:1934, frequent); Partington syndrome (ORPHA:94083, occasional); Partington syndrome (OMIM:309510)
- ASL: Argininosuccinic aciduria (ORPHA:23, frequent)
- ATP10A: Angelman syndrome due to imprinting defect in 15q11-q13 (ORPHA:411515, frequent)
- ATP1A2: Alternating hemiplegia of childhood (ORPHA:2131); Familial or sporadic hemiplegic migraine (ORPHA:569, very frequent)
- ATP1A3 (ATPase Na+/K+ transporting subunit alpha 3): Alternating hemiplegia of childhood (ORPHA:2131)
- ATP6V1B2: DOORS syndrome (ORPHA:79500, very frequent)
- B3GALNT2: Muscle-eye-brain disease (ORPHA:588, very frequent)
- BAIAP2: developmental and epileptic encephalopathy 120 (OMIM:621468, 6/6)
- BCL11A: 2p15p16.1 microdeletion syndrome (ORPHA:261349, occasional)
- BCS1L (BCS1 ubiquinol-cytochrome c reductase complex chaperone): mitochondrial complex III deficiency nuclear type 1 (OMIM:124000)
- BRAF: Cardiofaciocutaneous syndrome (ORPHA:1340, frequent)
- CACNA1A: Lennox-Gastaut syndrome (ORPHA:2382, frequent); Alternating hemiplegia of childhood (ORPHA:2131); developmental and epileptic encephalopathy, 42 (OMIM:617106); 1 more
- CACNA1E: Early infantile developmental and epileptic encephalopathy (ORPHA:1934, frequent); developmental and epileptic encephalopathy, 69 (OMIM:618285)
- CAMK2A: intellectual developmental disorder, autosomal dominant 53 (OMIM:617798, 2/14)
- CASK (calcium/calmodulin dependent serine protein kinase): Early infantile developmental and epileptic encephalopathy (ORPHA:1934, frequent)
- CASZ1: 1p36 deletion syndrome (ORPHA:1606, very frequent)
- CBS: Homocystinuria due to cystathionine beta-synthase deficiency (ORPHA:394, occasional)
- CCDC47: trichohepatoneurodevelopmental syndrome (OMIM:618268, 3/3)
- CDKL5: Early infantile developmental and epileptic encephalopathy (ORPHA:1934, frequent); Atypical Rett syndrome (ORPHA:3095, very frequent)
- CEP85L: lissencephaly 10 (OMIM:618873, 11/11)
- CHASERR: neurodevelopmental disorder with dysmorphic facies, absent speech and ambulation, and brain abnormalities (OMIM:621012, 1/2)
- CHD2: Lennox-Gastaut syndrome (ORPHA:2382, frequent)
- CHI3L1 (chitinase 3 like 1): schizophrenia (OMIM:181500)
- CLCN6: neuronal ceroid lipofuscinosis 15 (OMIM:619173, 2/3)
- CLN8: neuronal ceroid lipofuscinosis 8 northern epilepsy variant (OMIM:610003); neuronal ceroid lipofuscinosis 8 (OMIM:600143)
- CLTRN: Hartnup disease (ORPHA:2116, very frequent)
- CNKSR2: intellectual developmental disorder, X-linked, syndromic, Houge type (OMIM:301008, 1/1)
- CNTN2: Familial adult myoclonic epilepsy (ORPHA:86814, very frequent)
- CNTNAP2: cortical dysplasia-focal epilepsy syndrome (OMIM:610042, 30/37)
- COG3 (component of oligomeric golgi complex 3): congenital disorder of glycosylation, type IIbb (OMIM:620546, 2/2)
- COX16: mitochondrial complex IV deficiency, nuclear type 22 (OMIM:619355, 2/2)
- CPLX1: Wolf-Hirschhorn syndrome (OMIM:194190, 90%)
- CREBBP: Rubinstein-Taybi syndrome due to 16p13.3 microdeletion (ORPHA:353281, frequent); Rubinstein-Taybi syndrome due to CREBBP mutations (OMIM:180849); Rubinstein-Taybi syndrome due to CREBBP mutations (ORPHA:353277, very rare)
- CRPPA: Muscle-eye-brain disease (ORPHA:588, very frequent)
- CTBP1: Wolf-Hirschhorn syndrome (OMIM:194190, 90%)
- CTNNA2: cortical dysplasia, complex, with other brain malformations 9 (OMIM:618174, 7/7)
- CTNND2: Familial adult myoclonic epilepsy (ORPHA:86814, very frequent)
- CUL4B: X-linked intellectual disability, Cabezas type (ORPHA:85293, occasional)
- CUX2: Lennox-Gastaut syndrome (ORPHA:2382, frequent); developmental and epileptic encephalopathy, 67 (OMIM:618141, 9/9)
- DAOA: schizophrenia (OMIM:181500)
- DDB2: Xeroderma pigmentosum (ORPHA:910, very frequent)
- DDC: Aromatic L-amino acid decarboxylase deficiency (ORPHA:35708, occasional)
- DEAF1: intellectual disability-epilepsy-extrapyramidal syndrome (OMIM:617171, 3/3)
- DENND5A: developmental and epileptic encephalopathy, 49 (OMIM:617281, 3/3)
- DHDDS: developmental delay and seizures with or without movement abnormalities (OMIM:617836)
- DHPS: neurodevelopmental disorder with seizures and speech and walking impairment (OMIM:618480, 5/5)
- DISC2: schizophrenia (OMIM:181500)
- DLL4: Adams-Oliver syndrome (ORPHA:974, occasional)
- DMXL2: Early infantile developmental and epileptic encephalopathy (ORPHA:1934, frequent)
- DNM1: Lennox-Gastaut syndrome (ORPHA:2382, frequent)
- DNM1L: encephalopathy, lethal, due to defective mitochondrial peroxisomal fission 1 (OMIM:614388, 1/2)
- DOCK6: Adams-Oliver syndrome (ORPHA:974, occasional)
- DPM1: congenital disorder of glycosylation type 1E (OMIM:608799)
- DPYD: Dihydropyrimidine dehydrogenase deficiency (ORPHA:1675, frequent)
- DRD3 (dopamine receptor D3): schizophrenia (OMIM:181500)
- EIF2S3 (eukaryotic translation initiation factor 2 subunit gamma): MEHMO syndrome (ORPHA:85282, very frequent)
- EMC1: Global developmental delay-visual anomalies-progressive cerebellar atrophy-truncal hypotonia syndrome (ORPHA:480898, occasional)
- EOGT: Adams-Oliver syndrome (ORPHA:974, occasional)
- EP300: Rubinstein-Taybi syndrome due to EP300 haploinsufficiency (ORPHA:353284, very rare); Rubinstein-Taybi syndrome due to CREBBP mutations (OMIM:180849)
- EPG5: Vici syndrome (ORPHA:1493, very frequent)
- ERCC1: cerebrooculofacioskeletal syndrome 4 (OMIM:610758, 1/1)
- ERCC2: Xeroderma pigmentosum (ORPHA:910, very frequent)
- ERCC3: Xeroderma pigmentosum (ORPHA:910, very frequent)
- ERCC4: Xeroderma pigmentosum (ORPHA:910, very frequent)
- ERCC5: Xeroderma pigmentosum (ORPHA:910, very frequent)
- FAM177A1: neurodevelopmental disorder with white matter abnormalities and gait disturbance (OMIM:621152, 5/5)
- FARS2: combined oxidative phosphorylation defect type 14 (OMIM:614946)
- FDXR: Optic atrophy-ataxia-peripheral neuropathy-global developmental delay syndrome (ORPHA:543470, occasional)
- FGF12 (fibroblast growth factor 12): developmental and epileptic encephalopathy, 47 (OMIM:617166)
- FGFRL1: Wolf-Hirschhorn syndrome (OMIM:194190, 90%)
- FKRP: Muscle-eye-brain disease (ORPHA:588, very frequent)
- FKTN: Congenital muscular dystrophy, Fukuyama type (ORPHA:272, frequent); Muscle-eye-brain disease (ORPHA:588, very frequent)
- FLCN: Potocki-Lupski syndrome (OMIM:610883)
- FOXG1 (forkhead box G1): FOXG1 disorder (OMIM:613454, 3/4)
- FOXP1: FOXP1 Syndrome (ORPHA:391372, occasional)
- GABBR2: Atypical Rett syndrome (ORPHA:3095, very frequent)
- GABRA1: developmental and epileptic encephalopathy, 19 (OMIM:615744, 1/2)
- GABRB2 (gamma-aminobutyric acid type A receptor subunit beta2): developmental and epileptic encephalopathy 92 (OMIM:617829)
- GABRB3: Lennox-Gastaut syndrome (ORPHA:2382, frequent)
- GABRD: 1p36 deletion syndrome (ORPHA:1606, very frequent)
- GALC: Krabbe disease (OMIM:245200); Adult Krabbe disease (ORPHA:206448, occasional)
- GFM1: Hepatoencephalopathy due to combined oxidative phosphorylation defect type 1 (ORPHA:137681, frequent)
- GFM2: Combined oxidative phosphorylation defect type 39 (ORPHA:565624, occasional)
- GMPPB: Muscle-eye-brain disease (ORPHA:588, very frequent)
- GNAO1: Early infantile developmental and epileptic encephalopathy (ORPHA:1934, frequent)
- GNB1: Global developmental delay-neuro-ophthalmological abnormalities-seizures-intellectual disability syndrome (ORPHA:488613, frequent)
- GNB2: neurodevelopmental disorder with hypotonia and dysmorphic facies (OMIM:619503, 1/1)
- GON7: Galloway-Mowat syndrome (ORPHA:2065, frequent)
- GPAA1: Neurodevelopmental delay-seizures-ophthalmic anomalies-osteopenia-cerebellar atrophy syndrome (ORPHA:529665, very frequent); glycosylphosphatidylinositol biosynthesis defect 15 (OMIM:617810, 6/7)
- GRIN1: Early infantile developmental and epileptic encephalopathy (ORPHA:1934, frequent); neurodevelopmental disorder with or without hyperkinetic movements and seizures, autosomal recessive (OMIM:617820, 2/2); neurodevelopmental disorder with or without hyperkinetic movements and seizures, autosomal dominant (OMIM:614254)
- GRIN2B: intellectual developmental disorder, autosomal dominant 6, with or without seizures (OMIM:613970, 3/6)
- GRM7: Early infantile developmental and epileptic encephalopathy (ORPHA:1934, frequent)
- GTF3C3: neurodevelopmental disorder with dysmorphic facies, brain anomalies, and seizures (OMIM:621201, 10/14)
- HECW2: neurodevelopmental disorder with hypotonia, seizures, and absent language (OMIM:617268)
- HIC1: Miller-Dieker syndrome (ORPHA:531, very frequent)
- HMGCL: 3-hydroxy-3-methylglutaric aciduria (ORPHA:20, frequent); 3-hydroxy-3-methylglutaric aciduria (OMIM:246450)
- HNRNPU: developmental and epileptic encephalopathy, 54 (OMIM:617391, 1/1)
- HRAS: Linear nevus sebaceus syndrome (ORPHA:2612, very frequent)
- HSPG2: 1p36 deletion syndrome (ORPHA:1606, very frequent)
- HTR2A: schizophrenia (OMIM:181500)
- INPP4A: neurodevelopmental disorder with growth impairment, quadriparesis, and poor or absent speech (OMIM:621354, 3/3)
- IREB2 (iron responsive element binding protein 2): neurodegeneration, early-onset, with choreoathetoid movements and microcytic anemia (OMIM:618451)
- ITGB6: Alopecia-intellectual disability syndrome (ORPHA:2850, frequent)
- KCNA1 (potassium voltage-gated channel subfamily A member 1): Early infantile developmental and epileptic encephalopathy (ORPHA:1934, frequent)
- KCNAB2: 1p36 deletion syndrome (ORPHA:1606, very frequent)
- KCNH1: Temple-Baraitser syndrome (ORPHA:420561, frequent)
- KCNMA1: cerebellar atrophy, developmental delay, and seizures (OMIM:617643, 1/1)
- KDM6A: Kabuki syndrome (ORPHA:2322, occasional)
- KMT2D: Kabuki syndrome (ORPHA:2322, occasional)
- KRAS: Linear nevus sebaceus syndrome (ORPHA:2612, very frequent); Cardiofaciocutaneous syndrome (ORPHA:1340, frequent)
- LAGE3: Galloway-Mowat syndrome (ORPHA:2065, frequent)
- LAMC3 (laminin subunit gamma 3): occipital pachygyria and polymicrogyria (OMIM:614115)
- LARGE1: Muscle-eye-brain disease (ORPHA:588, very frequent)
- LARS2: hydrops-lactic acidosis-sideroblastic anemia-multisystemic failure syndrome (OMIM:617021)
- LETM1: Wolf-Hirschhorn syndrome (OMIM:194190, 90%)
- LGI1: Early infantile developmental and epileptic encephalopathy (ORPHA:1934, frequent)
- LRRC7: autosomal dominant intellectual developmental disorder 77 (OMIM:621415, 3/3)
- LRRC8C: telangiectasia, impaired intellectual development, microcephaly, metaphyseal dysplasia, eye abnormalities, and short stature (OMIM:621056, 1/1)
- LSS: Alopecia-intellectual disability syndrome (ORPHA:2850, frequent)
- LUZP1: 1p36 deletion syndrome (ORPHA:1606, very frequent)
- MADD: deeah syndrome (OMIM:619004, 9/13); neurodevelopmental disorder with dysmorphic facies, impaired speech, and hypotonia (OMIM:619005, 6/7)
- MAF: Aymé-Gripp syndrome (ORPHA:1272, frequent)
- MAP2K1: Cardiofaciocutaneous syndrome (ORPHA:1340, frequent)
- MAP2K2: Cardiofaciocutaneous syndrome (ORPHA:1340, frequent)
- MAPK10: Lennox-Gastaut syndrome (ORPHA:2382, frequent)
- MARCHF6: Familial adult myoclonic epilepsy (ORPHA:86814, very frequent)
- MARK2: autosomal dominant intellectual developmental disorder 76 (OMIM:621285, 7/14)
- MCOLN1: Mucolipidosis type IV (ORPHA:578, frequent)
- MECP2: severe neonatal-onset encephalopathy with microcephaly (OMIM:300673); Rett syndrome (OMIM:312750); Atypical Rett syndrome (ORPHA:3095, very frequent); 2 more
- MED13L: Developmental delay-facial dysmorphism syndrome due to MED13L deficiency (ORPHA:369891, occasional)
- MED23: intellectual developmental disorder, autosomal recessive 18, with or without epilepsy (OMIM:614249, 2/2)
- MFF: MFF-related encephalopathy due to mitochondrial and peroxisomal fission defect (ORPHA:485421, frequent)
- MFSD8: neuronal ceroid lipofuscinosis 7 (OMIM:610951)
- MMP23B: 1p36 deletion syndrome (ORPHA:1606, very frequent)
- MSL2: Karayol-Borroto-Haghshenas neurodevelopmental syndrome (OMIM:620985, 5/10)
- MT-CO1: MELAS (ORPHA:550, very frequent)
- MT-CO2: MELAS (ORPHA:550, very frequent)
- MT-CO3 (mitochondrially encoded cytochrome c oxidase III): MELAS (ORPHA:550, very frequent)
- MT-ND1: MELAS (ORPHA:550, very frequent)
- MT-ND4 (mitochondrially encoded NADH dehydrogenase 4): MELAS (ORPHA:550, very frequent)
- MT-ND5: MELAS (ORPHA:550, very frequent)
- MT-ND6: MELAS (ORPHA:550, very frequent)
- MT-TF: MELAS (ORPHA:550, very frequent)
- MT-TH: MELAS (ORPHA:550, very frequent)
- MT-TL1: MELAS (ORPHA:550, very frequent)
- MT-TL2: Alternating hemiplegia of childhood (ORPHA:2131)
- MT-TQ: MELAS (ORPHA:550, very frequent)
- MT-TS1 (mitochondrially encoded tRNA serine 1 (UCN)): MELAS (ORPHA:550, very frequent)
- MT-TS2: MELAS (ORPHA:550, very frequent)
- MT-TW: MELAS (ORPHA:550, very frequent)
- MTHFR: schizophrenia (OMIM:181500)
- NAXD: NAD(P)HX dehydratase deficiency (ORPHA:555402, frequent)
- NDP: Norrie disease (ORPHA:649, occasional)
- NDUFA9: mitochondrial complex I deficiency, nuclear type 26 (OMIM:618247)
- NECTIN1: Cleft lip/palate-ectodermal dysplasia syndrome (ORPHA:3253, occasional)
- NEU1 (neuraminidase 1): Sialidosis type 1 (ORPHA:812, frequent)
- NEUROD2: Early infantile developmental and epileptic encephalopathy (ORPHA:1934, frequent)
- NGLY1: Alacrimia-choreoathetosis-liver dysfunction syndrome (ORPHA:404454, frequent)
- NLGN3: autism, susceptibility to, X-linked 1 (OMIM:300425); autism (OMIM:209850, frequent)
- NLGN4X: autism (OMIM:209850, frequent); autism, susceptibility to, X-linked 2 (OMIM:300495, frequent)
- NLRP3: CINCA syndrome (ORPHA:1451, occasional)
- NOTCH1: Adams-Oliver syndrome (ORPHA:974, occasional)
- NOTCH2NLC: Neuronal intranuclear inclusion disease (ORPHA:2289, frequent)
- NOTCH3: autosomal recessive cerebral arteriopathy with subcortical infarcts and leukoencephalopathy 1 (OMIM:621295, 4/10)
- NRAS (NRAS proto-oncogene, GTPase): Linear nevus sebaceus syndrome (ORPHA:2612, very frequent)
- NSD2: Wolf-Hirschhorn syndrome (OMIM:194190, 90%)
- NTNG1: Atypical Rett syndrome (ORPHA:3095, very frequent)
- NTNG2: neurodevelopmental disorder with behavioral abnormalities, absent speech, and hypotonia (OMIM:618718, 6/10)
- NUP107: Galloway-Mowat syndrome (ORPHA:2065, frequent)
- NUP133: Galloway-Mowat syndrome (ORPHA:2065, frequent)
- NUP188: sandestig-stefanova syndrome (OMIM:618804, 1/2)
- NUS1 (NUS1 dehydrodolichyl diphosphate synthase subunit): intellectual developmental disorder, autosomal dominant 55, with seizures (OMIM:617831, 3/3)
- OCA2 (OCA2 melanosomal transmembrane protein): Angelman syndrome due to maternal 15q11q13 deletion (ORPHA:98794, very frequent)
- OCRL: Oculocerebrorenal syndrome of Lowe (ORPHA:534, frequent)
- OSGEP: Galloway-Mowat syndrome (ORPHA:2065, frequent)
- PAFAH1B1: Miller-Dieker syndrome (ORPHA:531, very frequent)
- PAN2: developmental delay with variable cardiac and renal congenital anomalies and dysmorphic facies (OMIM:621384, 2/2)
- PCK1 (phosphoenolpyruvate carboxykinase 1): phosphoenolpyruvate carboxykinase deficiency, cytosolic (OMIM:261680)
- PDE2A: intellectual developmental disorder with paroxysmal dyskinesia or seizures (OMIM:619150, 1/1)
- PDPN: 1p36 deletion syndrome (ORPHA:1606, very frequent)
- PEX1: Neonatal adrenoleukodystrophy (ORPHA:44, very frequent); Zellweger syndrome (ORPHA:912, very frequent)
- PEX10 (peroxisomal biogenesis factor 10): Neonatal adrenoleukodystrophy (ORPHA:44, very frequent); Zellweger syndrome (ORPHA:912, very frequent)
- PEX11B: Neonatal adrenoleukodystrophy (ORPHA:44, very frequent); Zellweger syndrome (ORPHA:912, very frequent)
- PEX12: Neonatal adrenoleukodystrophy (ORPHA:44, very frequent); Zellweger syndrome (ORPHA:912, very frequent)
- PEX13: Neonatal adrenoleukodystrophy (ORPHA:44, very frequent); Zellweger syndrome (ORPHA:912, very frequent)
- PEX14: Neonatal adrenoleukodystrophy (ORPHA:44, very frequent); Zellweger syndrome (ORPHA:912, very frequent)
- PEX16: Neonatal adrenoleukodystrophy (ORPHA:44, very frequent); Zellweger syndrome (ORPHA:912, very frequent)
- PEX19: Neonatal adrenoleukodystrophy (ORPHA:44, very frequent); Zellweger syndrome (ORPHA:912, very frequent)
- PEX2 (peroxisomal biogenesis factor 2): Neonatal adrenoleukodystrophy (ORPHA:44, very frequent); Zellweger syndrome (ORPHA:912, very frequent)
- PEX26: Neonatal adrenoleukodystrophy (ORPHA:44, very frequent); Zellweger syndrome (ORPHA:912, very frequent)
- PEX3: Neonatal adrenoleukodystrophy (ORPHA:44, very frequent); Zellweger syndrome (ORPHA:912, very frequent)
- PEX5: Neonatal adrenoleukodystrophy (ORPHA:44, very frequent); Zellweger syndrome (ORPHA:912, very frequent)
- PEX6: Neonatal adrenoleukodystrophy (ORPHA:44, very frequent); Zellweger syndrome (ORPHA:912, very frequent)
- PHF6: Borjeson-Forssman-Lehmann syndrome (OMIM:301900)
- PIGP: Early infantile developmental and epileptic encephalopathy (ORPHA:1934, frequent)
- PIGQ: Early infantile developmental and epileptic encephalopathy (ORPHA:1934, frequent)
- PLCH1: holoprosencephaly 14 (OMIM:619895, 1/4)
- PNKP: Early infantile developmental and epileptic encephalopathy (ORPHA:1934, frequent)
- POGZ: White-Sutton syndrome (ORPHA:468678, occasional)
- POMGNT1: muscular dystrophy-dystroglycanopathy (congenital with brain and eye anomalies), type A3 (OMIM:253280); Muscle-eye-brain disease (ORPHA:588, very frequent)
- POMT1 (protein O-mannosyltransferase 1): Muscle-eye-brain disease (ORPHA:588, very frequent)
- POMT2: Muscle-eye-brain disease (ORPHA:588, very frequent)
- PPFIA3: PPFIA3-related neurodevelopmental disorder (OMIM:621122, 5/6)
- PPT1: neuronal ceroid lipofuscinosis 1 (OMIM:256730)
- PRDM16: 1p36 deletion syndrome (ORPHA:1606, very frequent)
- PRKCZ: 1p36 deletion syndrome (ORPHA:1606, very frequent)
- PRNP: Huntington disease-like 1 (ORPHA:157941, occasional)
- PRODH: hyperprolinemia type 1 (OMIM:239500)
- PRRT2: Familial or sporadic hemiplegic migraine (ORPHA:569, very frequent)
- PRUNE1: PRUNE1-related neurological syndrome (ORPHA:544469, frequent)
- PSAP: Atypical Gaucher disease due to saposin C deficiency (ORPHA:309252, occasional)
- PTRH2: Infantile multisystem neurologic-endocrine-pancreatic disease (ORPHA:456312, frequent)
- PURA: Severe neonatal hypotonia-seizures-encephalopathy syndrome due to 5q31.3 microdeletion (ORPHA:314655, frequent)
- RAI1: Smith-Magenis syndrome (ORPHA:819, frequent); 17p11.2 microduplication syndrome (ORPHA:1713, frequent); Smith-Magenis syndrome (OMIM:182290, frequent); 1 more
- RAPGEF2: Familial adult myoclonic epilepsy (ORPHA:86814, very frequent)
- RBPJ: Adams-Oliver syndrome (ORPHA:974, occasional)
- RCC1: infection-induced acute-onset axonal neuropathy (OMIM:621333, 3/6)
- REL (REL proto-oncogene, NF-kB subunit): 2p15p16.1 microdeletion syndrome (ORPHA:261349, occasional)
- RERE: 1p36 deletion syndrome (ORPHA:1606, very frequent)
- RHOBTB2: Alternating hemiplegia of childhood (ORPHA:2131); Early infantile developmental and epileptic encephalopathy (ORPHA:1934, frequent)
- RMRP: Cartilage-hair hypoplasia (ORPHA:175, very frequent)
- ROGDI: Amelocerebrohypohidrotic syndrome (ORPHA:1946, very frequent)
- RTN4R: schizophrenia (OMIM:181500)
- RTTN: microcephalic primordial dwarfism due to RTTN deficiency (OMIM:614833, 2/2)
- RUSC2: intellectual developmental disorder, autosomal recessive 61 (OMIM:617773, very rare)
- SAMD12: Familial adult myoclonic epilepsy (ORPHA:86814, very frequent)
- SATB1 (SATB homeobox 1): developmental delay with dysmorphic facies and dental anomalies (OMIM:619228, 19/24); KOHLSCHUTTER-TONZ SYNDROME-LIKE (OMIM:619229, 8/25)
- SCN1A: Lennox-Gastaut syndrome (ORPHA:2382, frequent); Familial or sporadic hemiplegic migraine (ORPHA:569, very frequent)
- SCN1B: Early infantile developmental and epileptic encephalopathy (ORPHA:1934, frequent)
- SCN2A: Alternating hemiplegia of childhood (ORPHA:2131); Early infantile developmental and epileptic encephalopathy (ORPHA:1934, frequent)
- SIK1: Early infantile developmental and epileptic encephalopathy (ORPHA:1934, frequent)
- SKI: 1p36 deletion syndrome (ORPHA:1606, very frequent)
- SLC12A6: Corpus callosum agenesis-neuronopathy syndrome (ORPHA:1496, very frequent)
- SLC13A5: Amelocerebrohypohidrotic syndrome (ORPHA:1946, very frequent)
- SLC1A2: developmental and epileptic encephalopathy, 41 (OMIM:617105, 3/3)
- SLC1A3: Alternating hemiplegia of childhood (ORPHA:2131)
- SLC25A22: Early infantile developmental and epileptic encephalopathy (ORPHA:1934, frequent)
- SLC2A1: Alternating hemiplegia of childhood (ORPHA:2131); Classic glucose transporter type 1 deficiency syndrome (ORPHA:71277, very frequent); childhood onset GLUT1 deficiency syndrome 2 (OMIM:612126)
- SLC32A1 (solute carrier family 32 member 1): Early infantile developmental and epileptic encephalopathy (ORPHA:1934, frequent)
- SLC44A1: neurodegeneration, childhood-onset, with ataxia, tremor, optic atrophy, and cognitive decline (OMIM:618868, 1/4)
- SLC6A19 (solute carrier family 6 member 19): Hartnup disease (ORPHA:2116, very frequent)
- SLC9A6: Christianson syndrome (ORPHA:85278, frequent)
- SMC1A: developmental and epileptic encephalopathy, 85, with or without midline brain defects (OMIM:301044, 1/1); Atypical Rett syndrome (ORPHA:3095, very frequent)
- SMS: X-linked intellectual disability, Snyder type (ORPHA:3063, occasional)
- SNF8: developmental and epileptic encephalopathy 115 (OMIM:620783, 2/4)
- SNIP1: psychomotor retardation, epilepsy, and craniofacial dysmorphism (OMIM:614501)
- SNRPN: autism (OMIM:209850, frequent); Angelman syndrome due to imprinting defect in 15q11-q13 (ORPHA:411515, frequent)
- SPEN (spen family transcriptional repressor): 1p36 deletion syndrome (ORPHA:1606, very frequent)
- SPTBN1: developmental delay, impaired speech, and behavioral abnormalities (OMIM:619475, 6/14)
- SPTBN4: neurodevelopmental disorder with hypotonia, neuropathy, and deafness (OMIM:617519, 2/2)
- SYN2 (synapsin II): schizophrenia (OMIM:181500)
- SYNGAP1: intellectual developmental disorder, autosomal dominant 5 (OMIM:612621)
- SYT1: infantile hypotonia-oculomotor anomalies-hyperkinetic movements-developmental delay syndrome (OMIM:618218); Infantile hypotonia-oculomotor anomalies-hyperkinetic movements-developmental delay syndrome (ORPHA:522077, very frequent)
- SZT2: developmental and epileptic encephalopathy, 18 (OMIM:615476)
- TBC1D24: DOORS syndrome (ORPHA:79500, very frequent)
- TBK1: encephalopathy, acute, infection-induced (herpes-specific), susceptibility to, 8 (OMIM:617900); Herpes simplex virus encephalitis (ORPHA:1930, very frequent)
- TET3: Beck-Fahrner syndrome (OMIM:618798, 4/8)
- TICAM1 (TIR domain containing adaptor molecule 1): Herpes simplex virus encephalitis (ORPHA:1930, very frequent)
- TIMM50: 3-methylglutaconic aciduria type 9 (ORPHA:505216, very frequent)
- TLR3: Herpes simplex virus encephalitis (ORPHA:1930, very frequent); immunodeficiency 83, susceptibility to viral infections (OMIM:613002)
- TMEM63B: developmental and epileptic encephalopathy 118 (OMIM:621250, 17/17)
- TNRC6A: Familial adult myoclonic epilepsy (ORPHA:86814, very frequent)
- TOP2B: B-cell immunodeficiency, distal limb anomalies, and urogenital malformations (OMIM:609296, 1/1)
- TP53RK: Galloway-Mowat syndrome (ORPHA:2065, frequent)
- TPRKB: Galloway-Mowat syndrome (ORPHA:2065, frequent)
- TRAF3: Herpes simplex virus encephalitis (ORPHA:1930, very frequent)
- TRAPPC11 (trafficking protein particle complex subunit 11): autosomal recessive limb-girdle muscular dystrophy type R18 (OMIM:615356, very rare)
- TREM2: polycystic lipomembranous osteodysplasia with sclerosing leukoencephalopathy 2 (OMIM:618193); polycystic lipomembranous osteodysplasia with sclerosing leukoencephalopathy 1 (OMIM:221770)
- TRIM8: Early infantile developmental and epileptic encephalopathy (ORPHA:1934, frequent)
- TRIT1: combined oxidative phosphorylation deficiency 35 (OMIM:617873, 1/1)
- TYROBP: polycystic lipomembranous osteodysplasia with sclerosing leukoencephalopathy 1 (OMIM:221770)
- UBE3A: Angelman syndrome (OMIM:105830, 35/35); Angelman syndrome due to maternal 15q11q13 deletion (ORPHA:98794, very frequent); Angelman syndrome due to paternal uniparental disomy of chromosome 15 (ORPHA:98795, frequent); 2 more
- UBE4B: 1p36 deletion syndrome (ORPHA:1606, very frequent)
- UBTF: Childhood-onset motor and cognitive regression syndrome with extrapyramidal movement disorder (ORPHA:500180, frequent)
- UNC93B1: Herpes simplex virus encephalitis (ORPHA:1930, very frequent)
- VAMP2: neurodevelopmental disorder with hypotonia and autistic features with or without hyperkinetic movements (OMIM:618760, 5/5)
- WDR4: microcephaly, growth deficiency, seizures, and brain malformations (OMIM:618346, 2/2); Galloway-Mowat syndrome (ORPHA:2065, frequent)
- WDR62: microcephaly 2, primary, autosomal recessive, with or without cortical malformations (OMIM:604317, 1/9)
- WDR73: Galloway-Mowat syndrome (ORPHA:2065, frequent)
- WHCR: Wolf-Hirschhorn syndrome (OMIM:194190, 90%)
- WWOX: developmental and epileptic encephalopathy, 28 (OMIM:616211, 24/24); autosomal recessive spinocerebellar ataxia 12 (OMIM:614322, 4/4)
- XPA: Xeroderma pigmentosum (ORPHA:910, very frequent)
- XPC: Xeroderma pigmentosum (ORPHA:910, very frequent)
- XPO1: 2p15p16.1 microdeletion syndrome (ORPHA:261349, occasional)
- YEATS2: Familial adult myoclonic epilepsy (ORPHA:86814, very frequent)
- YRDC (yrdC N6-threonylcarbamoyltransferase domain containing): Galloway-Mowat syndrome (ORPHA:2065, frequent)
- YWHAE: Miller-Dieker syndrome (ORPHA:531, very frequent)
- YWHAG: developmental and epileptic encephalopathy, 56 (OMIM:617665, 2/2)
- ZEB2: Mowat-Wilson syndrome due to a ZEB2 point mutation (ORPHA:261552, frequent); Mowat-Wilson syndrome due to monosomy 2q22 (ORPHA:261537, frequent)
- ZNHIT3: PEHO syndrome (ORPHA:2836, very frequent)

Genes in whose patients this phenotype was looked for and not seen (8):
- AHR (aryl hydrocarbon receptor): foveal hypoplasia 3 (OMIM:620958, 0/2)
- DST (dystonin): congenital myopathy 29 (OMIM:621510, 0/5)
- MYT1L (myelin transcription factor 1 like): intellectual developmental disorder, autosomal dominant 39 (OMIM:616521, 0/1)
- NIT1 (nitrilase 1): brain small vessel disease 4 (OMIM:621313, 0/1)
- OPA1 : mitochondrial DNA depletion syndrome 14 (OMIM:621481, 0/1)
- PEX11B : peroxisome biogenesis disorder 14B (OMIM:614920, 0/1)
- RBSN (rabenosyn, RAB effector): congenital myelofibrosis with anemia, neutropenia, developmental delay, and ocular abnormalities (OMIM:620939, 0/1)
- SNF8 : neurodevelopmental disorder plus optic atrophy (OMIM:620784, 0/4)

Further genes annotated to more specific terms (272):
AARS1, AASS, ABCB7, ABCC8, ACTL6B, ADARB1, ADGRG1, ADGRV1, ADK, AIMP2, AKT3, ALDH4A1, ALDH7A1, ALG1, ALG11, ALG13, ALG14, ALG2, ALG3, AMT, AP2M1, AP3B2, APC2, ARFGEF1, ARFGEF2,
ARHGEF9, ARV1, ASNS, ASPA, ATAD1, ATN1, ATP6V0A1, ATP6V1A, ATP7A, ATXN10, BCKDK, BRAT1, C1QBP, CABP4, CACNA1B, CACNA1G, CACNA1H, CACNA2D1, CACNB4, CAMSAP1, CAPRIN1, CARS2, CCDC88A, CD274, CDK19,
CDK5, CELF2, CERS1, CHMP2B, CHRNA2, CHRNA4, CHRNB2, CILK1, CLCN2, CLCN4, CLTC, CLTCL1, CNPY3, COL4A2, COQ4, COX4I1, CPA6, CRH, CSTB, CUL3, CYFIP2, CYP27A1, D2HGDH, DAG1, DALRD3,
DCX, DEPDC5, DNM2, DOCK7, DOLK, DPAGT1, DPM2, EEF1A2, EFHC1, ELFN1, EPM2A, ERMARD, ESAM, EXOC8, FBXO28, FGF13, FH, FZR1, GABRA2, GABRA5, GABRB1, GABRG2, GAD1, GCSH, GLI2,
GLS, GLUD1, GLYCTK, GNB5, GOLGA2, GOSR2, GRIA1, GRIA3, GRIA4, GRIN2A, GRIN2D, GRN, GUF1, GYS1, HCFC1, HCN1, HIBCH, HID1, IARS2, IER3IP1, IQSEC2, ITPR1, JKAMP, JRK, KCNA2,
KCNB1, KCNC1, KCNC2, KCNH5, KCNJ11, KCNQ2, KCNQ3, KCNT1, KCNT2, KCTD7, KLHL20, KPTN, LIPT2, LMNB1, LONP1, LRPPRC, MAP1B, MAPT, MCCC1, MDGA2, MDH1, MED16, MED17, MGAT2, MICAL1,
MMADHC, MOGS, MPDU1, MTHFS, MTOR, MYD88, NACC1, NARS2, NAXE, NBEA, NDC1, NDUFAF8, NECAP1, NEDD4L, NEXMIF, NF1, NHLRC1, NPRL2, NPRL3, NSF, NSRP1, NTRK2, OPA1, OTUD7A, PACS2,
PARS2, PCDH12, PCDH19, PDHA1, PGAP2, PGAP3, PHACTR1, PHGDH, PI4K2A, PI4KA, PIDD1, PIGA, PIGG, PIGL, PIGO, PIGS, PIGT, PIGV, PIGW, PIGY, PIK3CA, PLAA, PLCB1, PLP1, PLPBP,
PNPO, POLG, PPFIBP1, PPP2R5C, PPP3CA, PRICKLE1, PRKAG2, PRPS1, PSAT1, PSEN1, PTPN23, PTS, RELN, RNF13, RNU2-2, RPL10, SCARB2, SCN3A, SCN8A, SCN9A, SETBP1, SETD1B, SHQ1, SLC12A5, SLC1A4,
SLC25A10, SLC25A46, SLC35A2, SLC38A3, SLC39A8, SLC6A1, SPOUT1, SPTAN1, SQSTM1, SRPX2, ST3GAL3, ST3GAL5, STARD7, STRADA, STX1B, STXBP1, SUOX, SV2A, SYNJ1, TBC1D2B, TBCK, TBL1XR1, TCP1, TFE3, TGFB1,
TMEM106B, TRA2B, TRAK1, TRAPPC12, TRPM3, TUBB2A, TUBGCP2, UBA5, UFC1, UFSP2, UGDH, UGGT1, UNC13A, UPB1, VARS1, VARS2, VCP, WDR45, YME1L1, ZFHX3, ZNF148, ZNF526

Phenotype: EEG abnormality
Abnormality observed by electroencephalogram (EEG), which is used to record of the brain's spontaneous electrical activity from multiple electrodes placed on the scalp.
Identifier: HP:0002353
Synonyms: Abnormal EEG; Abnormal electroencephalogram; EEG abnormalities; Electroencephalogram abnormal; Electroencephalogram abnormalities
Parent terms: is a Abnormality of central nervous system electrophysiology
Child terms with annotated genes: EEG with photoparoxysmal response (7); EEG with constitutional variants (2); EEG with changes in voltage (1); EEG with abnormally slow frequencies (93); Interictal EEG abnormality (346)
